Transcription factor: HMG20A (high mobility group 20A)
Species: Homo sapiens
Database: ChEA3 tissue library, colon
Content: genes co-expressed with the factor in samples of this tissue

Co-expressed genes (300):
MYNN, DYNLT2, TRMO, PRPF40A, METTL14, NR2C1, CWC22, KPNA1, SDAD1, COMMD10, C1orf74, ZSCAN16, SS18, SPRTN, NDC1, ATF1, RP11-244H3.4, ZFR, RSBN1L, DDX20, NRF1, UBA5, TCERG1, MKRN2, POLE2,
ZNF507, SLC25A15, PIBF1, ARL6IP6, C1orf174, IFT74, GPHN, TCAIM, NAA16, SOCS4, POMK, RFC5, PCNP, MFSD8, CCNT2, ARB2A, ERCC8, ATP7A, GTF2E1, C14orf119, METAP1, PTPDC1, SF3B1, GMCL1, ZNF45,
TMLHE, HNRNPC, C8orf44-SGK3, ISCA1, LZTFL1, IPO11, SPTLC1, CACUL1, HDAC2, PKN2, C1orf52, OGFOD1, PDCL3, ANAPC10, SMARCE1, EWSR1, EEF1E1, PLRG1, DCAKD, PTER, CTD-3105H18.16, IQCK, SARNP, TTLL4, CAAP1,
NOL11, POU2F1, ARID4B, GRHL2, RP11-717K11.2, SAAL1, POLR2D, MGME1, ECD, BRD8, ORC3, HEATR1, ZNHIT6, UTP23, ACP1, MRFAP1L1, TMED5, XRCC4, TMEM69, DTD2, PRMT3, GTF3C5, ZCCHC10, DDX12P, CPSF3,
TIMM9, UBQLN4, TBC1D31, BBS7, EIF2B1, TMX1, TTC33, CHAC2, POGLUT2, TENT2, HSBP1, NCR3LG1, TMEM230, SNX5, POLR2I, TMEM183A, TIGD2, METTL13, ATAT1, STAM2, RP11-449H3.3, TRMT13, RP11-849H4.2, METTL5, NDUFC2-KCTD14,
CCDC7, FSAF1, NOL8, ZFP64, MRPL43, CPSF4, DUS4L, LRRC40, H2BC7, FECH, GPN3, JADE3, SBDSP1, AP3M1, FKBP3, HAUS2, ZNF346, PPIG, GSS, TCF12, LRRC24, C20orf96, TOP3A, TMEM70, RP11-77K12.1,
RCHY1, ALKBH1, ATP5PF, SDHAF3, PBDC1, RETREG3, CAMTA1, ZNF226, SPIDR, PLPBP, DR1, SLC29A3, TBPL1, MSL2, DPP8, CCDC134, CDADC1, LSM6, CCDC18, GDF9, ZNF232, DNAJC14, BLZF1, PIAS1, C10orf95,
CCNE2, BBS1, OXNAD1, RTRAF, INTS4, CDPF1, DHX16, NIF3L1, EIF4G2, COG1, MIX23, MTRR, H4C5, TTC17, DCUN1D1, YAE1, CDKAL1, FRG1, NDUFA7, ZNF586, IFT46, ATP23, RNPC3, AC004980.7, CUX1,
GOLGA7, TIMM8A, ZNF658, ECHDC1, SUPT7L, TRIP4, RP11-26J3.4, H2BC4, H3C8, COX10, OXSM, ZNF449, TAF2, SUPT3H, PSMD10, OARD1, EXOSC3, HNRNPA1P60, RP11-474G23.1, RP5-874C20.8, COA4, LONRF3, MTHFD1, DARS2, RP11-20I23.3,
CKS1B, XRCC1, C2orf76, TBCA, COPS5, ZNF547, POLR2K, NMNAT3, REXO4, BOLA3, GARIN5A, NDUFAF4, BUB1B, XPA, STX8, EMC4, SNRNP40, PSMD4, RPTOR, C1orf50, CTPS2, MAD2L1BP, ZW10, TMEM177, METTL15,
ATP6AP1, RP11-315D16.2, CTC-487M23.8, GATB, NOL7, TMSB4XP4, FAM133B, MINPP1, RBMXL1, PIP4K2C, ABCC11, NUDT21, F8A3, EXOSC5, SPA17, H4C15, RAD51B, TRMT5, OST4, ZNF576, ZBTB33, MEAF6, YES1, CLPB, C19orf53,
SNU13, ALG6, VCPKMT, NUP54, PIK3R4, RP1-34B20.21, H4C8, OTUB1, UBE2T, TRMT2B, RP11-1134I14.2, BTBD3, PIN4, ARHGAP19, RP1-169K13.3, DHX35, DPY19L2P3, ZBED5, RAB7A, C1orf210, H2AC19, RBIS, MRPS30, MORN2, RP11-762I7.5
